# CDP-diacylglycerol-inositol 3-phosphatidyltransferase activity

Organism: Arabidopsis thaliana
Source: Gene Ontology annotations
Aspect: molecular function
Evidence codes: IBA biological aspect of ancestor; IDA direct assay; IEA electronic annotation; ISS sequence or structural similarity

Catalysis of the reaction: myo-inositol + CDP-diacylglycerol = 1-phosphatidyl-1D-myo-inositol + CMP + H+.

Genes annotated directly (2):
- PIS1 (phosphatidylinositol synthase 1): enables, IDA PMID:10411624; IEA; IBA
- PIS2 (Putative CDP-diacylglycerol-inositol 3-phosphatidyltransferase 2): enables, IEA; ISS; IBA

Identifier: GO:0003881
Synonyms: phosphatidylinositol synthase activity
Parent terms: is a CDP-alcohol phosphatidyltransferase activity
